# oocyte degeneration

Organism: Mus musculus (genes given as human orthologs)
Source: Harmonizome dataset MPO Gene-Phenotype Associations
Set type: phenotype
Association: gene-phenotype associations from phenotyping studies of knockout mice
Measurement: association by various assays depending on phenotype

a retrogressive impairment of function or destruction of the female germ cells (Mammalian Phenotype Ontology, MP_0009093)

Genes (7):
- FOXC1 (forkhead box C1)
- FOXO3 (forkhead box O3)
- FSHR (follicle stimulating hormone receptor)
- NOBOX (NOBOX oogenesis homeobox)
- SPO11 (SPO11 initiator of meiotic double strand breaks)
- TBPL2 (TATA-box binding protein like 2)
- WNT4 (Wnt family member 4)

Link: http://www.informatics.jax.org/searches/Phat.cgi?id=MP:0009093
